Organism: Homo sapiens
Source: miEAA, NPInter precursor

microRNAs (1):
hsa-mir-6807

microRNA set: RP11-152P17.2
